Organism: Homo sapiens
Source: Harmonizome
Statements describing functions of genes distilled from biomedical publications

## soaked
Genes: ARSA, CTDSP1

## t269
Genes: CDK1, GTF2H1

## munc181a
Genes: STX1A, STXBP1

## t94y172
Genes: CETN2, SFI1

## alloxan
A member of the class of pyrimidones, the structure of which is that of perhydropyrimidine substituted at C-2, -4, -5 and -6 by oxo groups. (Chemical Entities of Biological Interest Ontology, CHEBI_76451)
Genes: CD55, SLC2A2

## exenatide
Genes: GLP1R, HBA1

## peipc
Genes: CCL2, IL1B

## neurosyphilis
Genes: IL17A, TLR1, TLR2, TLR6

## distention
Genes: CRHR1, SLC6A4

## neuralgia
Genes: APOE, SCN10A, SCN3A, SCN9A

## spartin
Genes: EGFR, EPS15, IST1, NIPA1, SPAST, SPART

## malar
Genes: IKZF1, RASGRP3

## vwc
Genes: ACAN, CCN2

## benzimidazole
A mancude organic heterobicyclic parent that is a heterocyclic organic compound comprising fused benzene and imidazole rings. (Chemical Entities of Biological Interest Ontology, CHEBI_36622)
Genes: ACO1, APP

## mnk2a
Genes: EIF4E, MKNK2

## gestationis
Genes: CCL11, COL17A1

## stat12
Genes: MIR221, MIR222, STAT1, STAT2

## chondromyxoid
Genes: COL12A1, GRM1, LTF, SOX9

## scd28
Genes: CD28, CD80, CTLA4

## luciferin
Genes: CYP2C19, CYP2C9

## neuroactive
Genes: AKR1C4, CYP2D6

## pkc1
Genes: EYA1, IRF3, RBCK1, SHARPIN

## endotheliitis
Genes: CXCL10, CXCL11, CXCL9

## mir409
Genes: MIR409, RDX

## atazanavir
Genes: CYP3A4, CYP3A5, NR1I2, TBC1D9, UGT1A1

## pypaf1
Genes: FAF1, NLRP3

## chimerin
Genes: CHN2, RACGAP1

## mercaptopurine
A member of the class of purines that is 6,7-dihydro-1H-purine carrying a thione group at position 6. (Chemical Entities of Biological Interest Ontology, CHEBI_50667)
Genes: ITPA, PACSIN2, TPMT

## cytokinetic
Genes: CCDC124, ECT2, MTOR, NEDD9, RHOA

## phagolysosome
A membrane-bounded intracellular vesicle formed by maturation of an early phagosome following the ingestion of particulate material by phagocytosis; during maturation, phagosomes acquire markers of late endosomes and lysosomes. (Gene Ontology, GO_0032010)
Genes: EEA1, MAPK1, RAB10, RAB7A


Collection: GeneRIF Biological Term Annotations
